immunodeficiency 114
Xenopus tropicalis, Alliance of Genome Resources disease annotations

A primary immunodeficiency disease that is characterized by the onset of oral ulcers and recurrent skin and respiratory infections in early infancy and that has material basis in homozygous mutation in the SLC19A1 gene on chromosome 21q22.

Identifier: DOID:0061080
Synonyms: folate-responsive immunodeficiency 114; IMD114
Parent terms: is a autosomal recessive disease; is a primary immunodeficiency disease
Evidence codes: IEA electronic annotation

Associated genes (1):
- slc19a1 (solute carrier family 19 (folate transporter), member 1): implicated via orthology, IEA based on SLC19A1 (Hsa)
